Disease: retinitis pigmentosa 35
Species: Danio rerio
Database: Alliance of Genome Resources disease annotations
Description: A retinitis pigmentosa that has material basis in mutation in the SEMA4A gene on chromosome 1q22.
Identifier: DOID:0110357
Synonyms: RP35
Parent terms: is a autosomal dominant disease; is a autosomal recessive disease; is a retinitis pigmentosa
Evidence codes: IEA electronic annotation

Associated genes (1):
- sema4ab (sema domain, immunoglobulin domain (Ig), transmembrane domain (TM) and short cytoplasmic domain, (semaphorin) 4Ab): implicated via orthology, IEA based on SEMA4A (Hsa)
